Organism: Mus musculus
Source: CellMarker 2.0
Tissue: Posterior second heart field
Condition: normal

Marker genes (2):
- Hoxa1 (homeobox A1): experiment (PMID 31341279)
- Hoxb1 (homeobox B1): experiment (PMID 31341279)

Cell type: Posterior second heart field(pSHF) cell, Posterior second heart field
Papers: Single-cell analysis of cardiogenesis reveals basis for organ-level developmental defects. Nature 2019 (PMID 31341279)
